striated muscle thin filament
Sus scrofa, Gene Ontology annotations

Filaments formed of actin and associated proteins; attached to Z discs at either end of sarcomeres in myofibrils.

Identifier: GO:0005865
Parent terms: is a myofilament; part of actin cytoskeleton; part of sarcomere
Child terms with annotated genes: troponin complex (9)
Aspect: cellular component
Evidence codes: IBA biological aspect of ancestor; IEA electronic annotation; ISS sequence or structural similarity

Genes annotated directly (9):
- ACTA1 (actin alpha 1, skeletal muscle): located in, ISS
- FRMD4B (FERM domain containing 4B): is active in, IBA | located in, IEA
- LMOD1 (leiomodin 1): is active in, IBA
- LMOD2 (leiomodin 2): is active in, IBA
- TMOD1 (tropomodulin 1): is active in, IBA | located in, IEA
- TMOD2 (tropomodulin 2): is active in, IBA
- TMOD3 (tropomodulin 3): located in, IEA
- TMOD4 (tropomodulin 4): is active in, IBA | located in, IEA
- TNNT2 (troponin T2, cardiac type): located in, IEA

Further genes annotated to more specific terms (8):
PVALEF, TNNC1, TNNC2, TNNI1, TNNI2, TNNI3, TNNT1, TNNT3
